Organism: Mus musculus
Source: miEAA, miRPathDB GO Biological process mature

microRNAs (13):
mmu-miR-135a-5p mmu-miR-135b-5p mmu-miR-23a-3p mmu-miR-23b-3p mmu-miR-34c-5p mmu-miR-449a-5p mmu-miR-449b mmu-miR-449c-5p mmu-miR-503-5p mmu-miR-511-5p mmu-miR-532-5p mmu-miR-582-5p mmu-miR-664-3p

microRNA set: regulation of intracellular estrogen receptor signaling pathway
